Gene list: positive regulation of DNA-templated DNA replication
Species: Homo sapiens
Database: Harmonizome dataset GO Biological Process Annotations 2025
Link: http://amigo.geneontology.org/amigo/term/GO:2000105
Set type: biological process
Association: gene-biological process associations from curated gene annotations
Measurement: association by literature curation

Genes (12):
- AGER (advanced glycosylation end-product specific receptor)
- ATRX (ATRX chromatin remodeler)
- CDC7 (cell division cycle 7)
- CDT1 (chromatin licensing and DNA replication factor 1)
- DBF4 (DBF4-CDC7 kinase regulatory subunit)
- DBF4B (DBF4B-CDC7 kinase regulatory subunit)
- E2F7 (E2F transcription factor 7)
- E2F8 (E2F transcription factor 8)
- ENDOG (endonuclease G)
- INO80 (INO80 complex ATPase subunit)
- SSBP1 (single stranded DNA binding protein 1)
- WIZ (WIZ zinc finger)
